Organism: Saccharomyces cerevisiae S288C
Source: Saccharomyces Genome Database phenotype annotations

Genes whose perturbation gives this phenotype (1):
- DDI1 (Ddi1p): null, classical genetics, synergistic accumulation of long chain polyubiquitinated proteins in a retroviral-like protease (RVP PMID:32193351; null, classical genetics, synergistic accumulation of long chain polyubiquitinated proteins in the null mutant relative to wt  PMID:32193351

Phenotype: protein/peptide accumulation: increased (bortezomib)
Parent terms: is a protein/peptide accumulation: increased
